Disease: Opioid-Related Disorders
Species: Homo sapiens
Database: DisGeNET, curated associations
UMLS: C0027412
Class: Mental or Behavioral Dysfunction

Associated genes (6):
- C9 (complement C9): score 0.30; CTD; 1 papers
- CES1 (carboxylesterase 1): score 0.30; CTD; 1 papers
- PENK (proenkephalin): score 0.30; CTD; 1 papers
- TTC9 (tetratricopeptide repeat domain 9): score 0.30; CTD; 1 papers
- NAV3 (neuron navigator 3): score 0.30; CTD; 1 papers
- BMPER (BMP binding endothelial regulator): score 0.30; CTD; 1 papers
